microRNA set: UDP biosynthetic process (GO:0006225)
Species: Homo sapiens
Database: miEAA, GO Annotations indirect mature

microRNAs (111):
hsa-miR-519d-3p, hsa-miR-186-5p, hsa-miR-4758-3p, hsa-miR-26b-5p, hsa-miR-302b-3p, hsa-miR-106b-5p, hsa-let-7g-3p, hsa-miR-939-3p, hsa-miR-519a-3p, hsa-miR-6516-5p, hsa-miR-3200-5p, hsa-miR-92b-3p, hsa-miR-10b-5p, hsa-miR-6860, hsa-miR-302c-3p, hsa-miR-4735-3p, hsa-miR-661, hsa-miR-32-5p, hsa-miR-3177-5p, hsa-miR-874-5p, hsa-miR-301a-3p, hsa-miR-3157-3p, hsa-miR-34a-5p, hsa-miR-372-3p, hsa-miR-6872-3p,
hsa-miR-302d-3p, hsa-miR-5189-5p, hsa-miR-6720-5p, hsa-miR-520b-3p, hsa-miR-4662b, hsa-miR-4703-3p, hsa-miR-219b-3p, hsa-miR-18a-5p, hsa-miR-767-5p, hsa-miR-505-5p, hsa-miR-374b-5p, hsa-miR-612, hsa-miR-874-3p, hsa-miR-373-3p, hsa-miR-1285-3p, hsa-miR-302e, hsa-miR-520e-3p, hsa-miR-367-3p, hsa-miR-18b-5p, hsa-miR-6807-5p, hsa-miR-766-3p, hsa-miR-7852-3p, hsa-miR-4770, hsa-miR-25-3p, hsa-miR-4722-5p,
hsa-miR-484, hsa-miR-3171, hsa-miR-331-3p, hsa-miR-4793-3p, hsa-miR-302a-3p, hsa-miR-3675-5p, hsa-miR-4771, hsa-miR-196a-3p, hsa-miR-519b-3p, hsa-miR-5008-5p, hsa-miR-4708-5p, hsa-miR-6499-3p, hsa-miR-944, hsa-miR-3187-5p, hsa-miR-16-5p, hsa-miR-20b-5p, hsa-miR-520d-3p, hsa-miR-520c-3p, hsa-miR-215-5p, hsa-miR-1286, hsa-miR-486-3p, hsa-miR-7162-3p, hsa-let-7a-2-3p, hsa-miR-590-3p, hsa-miR-873-5p,
hsa-miR-512-3p, hsa-miR-508-5p, hsa-miR-943, hsa-miR-4463, hsa-miR-552-3p, hsa-miR-4691-3p, hsa-miR-6089, hsa-miR-18b-3p, hsa-miR-130b-3p, hsa-miR-363-3p, hsa-miR-6088, hsa-miR-520a-3p, hsa-miR-455-3p, hsa-miR-7856-5p, hsa-miR-7703, hsa-miR-101-5p, hsa-miR-3200-3p, hsa-miR-4647, hsa-miR-93-5p, hsa-miR-6512-3p, hsa-miR-4494, hsa-miR-4725-5p, hsa-miR-519c-3p, hsa-miR-143-3p, hsa-miR-4649-3p,
hsa-miR-494-3p, hsa-miR-20a-5p, hsa-miR-500a-3p, hsa-miR-4477b, hsa-miR-10a-5p, hsa-miR-17-5p, hsa-miR-4426, hsa-miR-4699-5p, hsa-miR-92a-3p, hsa-miR-192-5p, hsa-miR-1-3p
